Lung cell, Lung
Mus musculus, CellMarker 2.0

Papers: GP2-enriched pancreatic progenitors give rise to functional beta cells in vivo and eliminate the risk of teratoma formation. Stem cell reports 2022 (PMID 35364010)
Tissue: Lung
Condition: normal

Marker genes (1):
- Nkx2-1 (NK2 homeobox 1): experiment (PMID 35364010)
